# tRNA (guanine-N7)-methylation

Organism: Gallus gallus
Source: Gene Ontology annotations
Aspect: biological process
Evidence codes: IEA electronic annotation

The process whereby a guanine in a tRNA is methylated at the N7 position of guanine.

Genes annotated directly (1):
- WDR4 (WD repeat domain 4): involved in, IEA

Identifier: GO:0106004
Parent terms: is a tRNA methylation; is a RNA (guanine-N7)-methylation
